Liver-liver Dendritic Cell
Homo sapiens, Enrichr library Tabula Sapiens

Set type: marker genes of a cell type
Resource: https://tabula-sapiens-portal.ds.czbiohub.org/

Genes (99):
- ACTG1 (actin gamma 1)
- AREG (amphiregulin)
- ARPC2 (actin related protein 2/3 complex subunit 2)
- ATP5F1E (ATP synthase F1 subunit epsilon)
- B2M (beta-2-microglobulin)
- CD74 (CD74 molecule)
- CPVL (carboxypeptidase vitellogenic like)
- CST3 (cystatin C)
- CYBA (cytochrome b-245 alpha chain)
- EEF1A1 (eukaryotic translation elongation factor 1 alpha 1)
- EEF1B2 (eukaryotic translation elongation factor 1 beta 2)
- EIF1 (eukaryotic translation initiation factor 1)
- FAU (FAU ubiquitin like and ribosomal protein S30 fusion)
- FTH1 (ferritin heavy chain 1)
- FTL (ferritin light chain)
- GPR183 (G protein-coupled receptor 183)
- GPX1 (glutathione peroxidase 1)
- H3-3A (H3.3 histone A)
- H3-3B (H3.3 histone B)
- HLA-DPA1 (major histocompatibility complex, class II, DP alpha 1)
- HLA-DQA1 (major histocompatibility complex, class II, DQ alpha 1)
- HLA-DRA (major histocompatibility complex, class II, DR alpha)
- HLA-DRB1 (major histocompatibility complex, class II, DR beta 1)
- HLA-DRB5 (major histocompatibility complex, class II, DR beta 5)
- JUND (JunD proto-oncogene, AP-1 transcription factor subunit)
- LYZ (lysozyme)
- MT-ATP6 (mitochondrially encoded ATP synthase 6)
- MT-CO1 (mitochondrially encoded cytochrome c oxidase I)
- MT-CO2 (mitochondrially encoded cytochrome c oxidase II)
- MT-CO3 (mitochondrially encoded cytochrome c oxidase III)
- MT-CYB (mitochondrially encoded cytochrome b)
- MT-ND1 (mitochondrially encoded NADH dehydrogenase 1)
- MT-ND2 (mitochondrially encoded NADH dehydrogenase 2)
- MT-ND3 (mitochondrially encoded NADH dehydrogenase 3)
- MT-ND4 (mitochondrially encoded NADH dehydrogenase 4)
- MT-ND5 (mitochondrially encoded NADH dehydrogenase 5)
- NACA (nascent polypeptide associated complex subunit alpha)
- PABPC1 (poly(A) binding protein cytoplasmic 1)
- PTMA (prothymosin alpha)
- RPL10A (ribosomal protein L10a)
- RPL11 (ribosomal protein L11)
- RPL12 (ribosomal protein L12)
- RPL14 (ribosomal protein L14)
- RPL15 (ribosomal protein L15)
- RPL18 (ribosomal protein L18)
- RPL18A (ribosomal protein L18a)
- RPL19 (ribosomal protein L19)
- RPL21 (ribosomal protein L21)
- RPL22 (ribosomal protein L22)
- RPL23A (ribosomal protein L23a)
- RPL26 (ribosomal protein L26)
- RPL28 (ribosomal protein L28)
- RPL29 (ribosomal protein L29)
- RPL30 (ribosomal protein L30)
- RPL32 (ribosomal protein L32)
- RPL34 (ribosomal protein L34)
- RPL35A (ribosomal protein L35a)
- RPL36 (ribosomal protein L36)
- RPL37 (ribosomal protein L37)
- RPL39 (ribosomal protein L39)
- RPL41 (ribosomal protein L41)
- RPL5 (ribosomal protein L5)
- RPL6 (ribosomal protein L6)
- RPL8 (ribosomal protein L8)
- RPL9 (ribosomal protein L9)
- RPLP1 (ribosomal protein lateral stalk subunit P1)
- RPLP2 (ribosomal protein lateral stalk subunit P2)
- RPS11 (ribosomal protein S11)
- RPS13 (ribosomal protein S13)
- RPS14 (ribosomal protein S14)
- RPS15 (ribosomal protein S15)
- RPS15A (ribosomal protein S15a)
- RPS16 (ribosomal protein S16)
- RPS18 (ribosomal protein S18)
- RPS19 (ribosomal protein S19)
- RPS2 (ribosomal protein S2)
- RPS21 (ribosomal protein S21)
- RPS23 (ribosomal protein S23)
- RPS24 (ribosomal protein S24)
- RPS25 (ribosomal protein S25)
- RPS27 (ribosomal protein S27)
- RPS27A (ribosomal protein S27a)
- RPS28 (ribosomal protein S28)
- RPS29 (ribosomal protein S29)
- RPS3 (ribosomal protein S3)
- RPS3A (ribosomal protein S3A)
- RPS4X (ribosomal protein S4 X-linked)
- RPS5 (ribosomal protein S5)
- RPS6 (ribosomal protein S6)
- RPS7 (ribosomal protein S7)
- RPS8 (ribosomal protein S8)
- RPSA (ribosomal protein SA)
- S100A10 (S100 calcium binding protein A10)
- SRGN (serglycin)
- TMSB10 (thymosin beta 10)
- TMSB4X (thymosin beta 4 X-linked)
- TPT1 (tumor protein, translationally-controlled 1)
- UBA52 (ubiquitin A-52 residue ribosomal protein fusion product 1)
- VIM (vimentin)
